asparaginase activity
Mus musculus, Gene Ontology annotations

Catalysis of the reaction: L-asparagine + H2O = L-aspartate + NH4+.

Identifier: GO:0004067
Parent terms: is a amidase activity
Aspect: molecular function
Evidence codes: IBA biological aspect of ancestor; IEA electronic annotation; ISO sequence orthology; ISS sequence or structural similarity

Genes annotated directly (2):
- Aspg (asparaginase): enables, IEA; ISS; IBA; ISO
- Asrgl1 (asparaginase like 1): enables, IEA; ISO; ISS; IBA
